Organism: Homo sapiens
Source: Probes & Drugs

Targets (4):
- MAPT (microtubule associated protein tau): biochemical pActivity 5.52
- PPP4C (protein phosphatase 4 catalytic subunit): biochemical pActivity 8.52
- TDP1 (tyrosyl-DNA phosphodiesterase 1): biochemical pActivity 5.5
- TOP2A (DNA topoisomerase II alpha): biochemical pActivity 4.4

Compound: FOSTRIECIN
